# mitochondrial respiratory chain complex II assembly

Organism: Drosophila melanogaster
Source: Gene Ontology annotations
Aspect: biological process
Evidence codes: IBA biological aspect of ancestor; IEA electronic annotation; IGI genetic interaction; IMP mutant phenotype; ISS sequence or structural similarity

The aggregation, arrangement and bonding together of a set of components to form respiratory chain complex II, in the mitochondrial inner membrane.

Genes annotated directly (5):
- CG12895 (uncharacterized protein): involved in, IBA
- CG14757 (uncharacterized protein): involved in, IBA
- Sdhaf3 (Succinate dehydrogenase assembly factor 3): involved in, IMP PMID:24954417; IEA; ISS; IBA
- Sirup (Starvation-upregulated protein): involved in, IGI with UniProtKB:P38345 PMID:24954416; IBA
- CG15283 (uncharacterized protein): involved in, ISS; IBA

Identifier: GO:0034553
Parent terms: is a mitochondrial respiratory chain complex assembly; is a respiratory chain complex II assembly
